mmu-miR-17-3p
Mus musculus, RegNetwork

Targets (37):
Armc8 Bbx Btf3 Cdk2ap2 Ctr9 Cts3 Eif4g1 Epb41 Fam168b Foxp1 Fzd4 Gkap1 Gtf2h1 Kansl1 Kcna1 Kcnd3 Kif21b Misp Nfib Pbrm1 Pkn3 Rab30 Rab8b Rap2c Rasal2
Rnpepl1 Rptor Sall3 Socs7 Sorcs2 Srsf9 Strbp Syncrip Usp33 Vim Zfp462 Zfp704
